Organism: Mus musculus
Source: Rat Genome Database disease ontology annotations
Evidence codes: IAGP association of genotype and phenotype; ISO sequence orthology

Genes annotated directly (6):
- Gfm1 (G elongation factor, mitochondrial 1): IAGP from MouseDO; ISO from CTD; ISO from OMIM; 1 more
- Gfm2 (G elongation factor, mitochondrial 2): ISO from ClinVar PMID:28492532
- Mrpl44 (mitochondrial ribosomal protein L44): ISO from ClinVar PMID:25741868
- Mrps22 (mitochondrial ribosomal protein S22): ISO from ClinVar PMID:25741868
- Nars2 (asparaginyl-tRNA synthetase 2 (mitochondrial)(putative)): ISO from ClinVar PMID:25741868
- Vars2 (valyl-tRNA synthetase 2, mitochondrial): ISO from ClinVar PMID:25741868

Disease: combined oxidative phosphorylation deficiency 1
A combined oxidative phosphorylation deficiency that has material basis in homozygous or compound heterozygous mutation in the GFM1 gene on chromosome 3q25.32.
Identifier: DOID:0111474
Synonyms: COXPD1; early fatal progressive hepatoencephalopathy; GFM1-RELATED CONDITION; hepatoencephalopathy due to combined oxidative phosphorylation defect type 1; hepatoencephalopathy due to COXPD1
Parent terms: is a autosomal recessive disease; is a combined oxidative phosphorylation deficiency; is a hepatic encephalopathy
